Organism: Rattus norvegicus
Source: Gene Ontology annotations
Aspect: molecular function
Evidence codes: IBA biological aspect of ancestor; IDA direct assay; IEA electronic annotation; IMP mutant phenotype; ISO sequence orthology; ISS sequence or structural similarity

Genes annotated directly (37):
- Carhsp1 (calcium regulated heat stable protein 1): enables, ISS; IBA; ISO
- Celf1 (CUGBP, Elav-like family member 1): enables, IDA (has input Hmox1; occurs in cardiac myoblast; part of post-transcriptional gene silencing) PMID:30508596; IBA; IEA; ISO
- Celf2 (CUGBP, Elav-like family member 2): enables, IDA (has input Hmox1; part of post-transcriptional gene silencing) PMID:30508596; IBA; IEA
- Cirbp (cold inducible RNA binding protein): enables, ISS; ISO
- Cpeb1 (cytoplasmic polyadenylation element binding protein 1): enables, IDA PMID:20603120; IEA; IBA
- Cpeb2 (cytoplasmic polyadenylation element binding protein 2): enables, IEA
- Cpeb3 (cytoplasmic polyadenylation element binding protein 3): enables, IEA; IBA; ISO
- Cpeb4 (cytoplasmic polyadenylation element binding protein 4): enables, IEA; IBA
- Cryz (crystallin zeta): enables, IDA PMID:12684230; ISS; IBA; IEA; 1 more
- Dazl (deleted in azoospermia-like): enables, IEA; IBA; ISO
- Dhx36 (DEAH-box helicase 36): enables, ISS; IEA; ISO
- Elavl1 (ELAV like RNA binding protein 1): enables, IDA PMID:12234802; IDA PMID:27193233; IEA; ISO
- Elavl4 (ELAV like RNA binding protein 4): enables, IDA PMID:22736542; ISO
- Fblim1 (filamin binding LIM protein 1): enables, IDA PMID:15798208
- Fmr1 (fragile X messenger ribonucleoprotein 1): enables, ISS; IBA; ISO
- Hnrnpa1 (heterogeneous nuclear ribonucleoprotein A1): enables, IDA PMID:11723238; IBA
- Hnrnpa2b1 (heterogeneous nuclear ribonucleoprotein A2/B1): enables, IDA PMID:10567417; IDA PMID:9578590; IBA; ISO
- Hnrnpk (heterogeneous nuclear ribonucleoprotein K): enables, IDA PMID:15485813
- Hnrnpl (heterogeneous nuclear ribonucleoprotein L): enables, IDA PMID:15798208
- Hnrnpr (heterogeneous nuclear ribonucleoprotein R): enables, IDA PMID:15798208
- Igf2bp1: enables, IDA PMID:14614102; ISS; IBA; IEA; 1 more
- Khsrp (KH-type splicing regulatory protein): enables, IDA PMID:12358751; IBA
- Mir101a (microRNA 101a): enables, IDA (part of miRNA-mediated gene silencing by inhibition of translation; causally upstream of negative regulation of amyloid precursor protein catabolic process; has input UniProtKB:F1LVV3; occurs in hippocampal neuron) PMID:24592211; ISO
- Mir140 (microRNA 140): enables, IDA (part of miRNA-mediated post-transcriptional gene silencing; has input Lamc1) PMID:24530397; ISO
- Mir27a (microRNA 27a): enables, IDA (has input Pparg; occurs in mesenchymal stem cell of the bone marrow; part of miRNA-mediated post-transcriptional gene silencing) PMID:27910957; ISO
- Mir27b (microRNA 27b): enables, IDA (has input Pparg; part of miRNA-mediated post-transcriptional gene silencing; occurs in lung) PMID:25795136; ISO
- Mir30d (microRNA 30d): enables, IMP (has input Kcnj3; part of miRNA-mediated post-transcriptional gene silencing) PMID:27180889; ISO
- Mir499a (microRNA 499a): enables, IDA PMID:26859150; ISO
- Nhp2 (NHP2 ribonucleoprotein): enables, IDA PMID:15044956
- Secisbp2 (SECIS binding protein 2): enables, IDA PMID:11238886; IBA; ISO
- Serbp1: enables, ISS; IBA; ISO
- Syncrip (synaptotagmin binding, cytoplasmic RNA interacting protein): enables, IDA PMID:15798208
- Tut1 (terminal uridylyl transferase 1, U6 snRNA-specific): enables, ISS; IEA; ISO
- Zar1 (zygote arrest 1): enables, ISS; IBA; IEA; ISO
- Zc3h12a (zinc finger CCCH type containing 12A): enables, ISS; IEA; ISO
- Zfp36 (zinc finger protein 36): enables, IDA PMID:27193233; IEA
- Zfp36l3 (zinc finger protein 36, C3H type-like 3): enables, IEA

Genes annotated directly: enables, IBA (21):
Rbms1 Lrpprc Rbm44 Fubp1 Pabpc5 Rbms2 Angel1 Pabpc1l2a Hnrnpa3 Pabpc4 AABR07048397.1 Pabpc2 ENSRNOG00000069815 Fxr2 Pabpc6 Pabpc1l2b Boll ENSRNOG00000063783 Secisbp2l Csdc2 Pabpc1l

Genes annotated directly: enables, IBA; IEA; ISO (7):
Pum1, Igf2bp3, Igf2bp2, Pum2, Larp4b, Gemin5, Angel2

Genes annotated directly: enables, ISO (145):
- Mir9-2 (microRNA 9-2)
- Mir26a1 (microRNA 26a-1)
- Mir128-1 (microRNA 128-1)
- Mir193a (microRNA 193a)
- Mir200b (microRNA 200b)
- Mir92b (microRNA 92b)
- Mir29b2 (microRNA 29b-2)
- Mir208a (microRNA 208a)
- Mir183 (microRNA 183)
- Mir1 (microRNA 1)
- Mir195 (microRNA 195)
- Rpl5 (ribosomal protein L5)
- Mir15b (microRNA 15b)
- Mir145 (microRNA 145)
- Mir199a2 (microRNA 199a-2)
- Mir34c (microRNA 34c)
- Mir137 (microRNA 137)
- Tp53 (tumor protein p53)
- Mir99b (microRNA 99b)
- Mir134 (microRNA 134)
- Mir153 (microRNA 153)
- Mir143 (microRNA 143)
- Mir455 (microRNA 455)
- Hnrnpu (heterogeneous nuclear ribonucleoprotein U)
- Mir210 (microRNA 210)
- Mir326 (microRNA 326)
- Ybx2 (Y box binding protein 2)
- Mir374b (microRNA 374b)
- Nova1 (NOVA alternative splicing regulator 1)
- Mir9-3 (microRNA 9-3)
- Mir192 (microRNA 192)
- Mir142 (microRNA 142)
- Mir127 (microRNA 127)
- Mir144 (microRNA 144)
- Mir152 (microRNA 152)
- Mir205 (microRNA 205)
- Rnf40 (ring finger protein 40)
- Mir130a (microRNA 130a)
- Mir148b (microRNA 148b)
- Mir873 (microRNA 873)
- Mirlet7i (microRNA let-7i)
- Mir34b (microRNA 34b)
- Mir181b1 (microRNA 181b-1)
- Mir429 (microRNA 429)
- Mir125a (microRNA 125a)
- Btg4 (BTG anti-proliferation factor 4)
- Mir181a-1 (microRNA 181a-1)
- Mir141 (microRNA 141)
- Mir1a-1 (microRNA 1a-1)
- Mir129-2 (microRNA 129-2)
- Mir206 (microRNA 206)
- Mir29b1 (microRNA 29b-1)
- Mir328 (microRNA 328)
- Mir497 (microRNA 497)
- Mir20a (microRNA 20a)
- Mir29a (microRNA 29a)
- Mir322-2 (microRNA mir-322-2)
- Mir10b (microRNA 10b)
- Mir298 (microRNA 298)
- Mir126a (microRNA 126a)
- Mir10a (microRNA 10a)
- Qki (QKI, KH domain containing RNA binding)
- Nicol1 (NELL2 interacting cell ontogeny regulator 1)
- Mir106b (microRNA 106b)
- Mir96 (microRNA 96)
- Mir21 (microRNA 21)
- Mir146a (microRNA 146a)
- Mir223 (microRNA 223)
- Mir98 (microRNA 98)
- Mir16-2 (microRNA 16-2)
- Mir296 (microRNA 296)
- Mir30a (microRNA 30a)
- Mir212 (microRNA 212)
- Mir204 (microRNA 204)
- Mir214 (microRNA 214)
- Mir135b (microRNA 135b)
- Rnps1 (RNA binding protein with serine rich domain 1)
- Mir92a1 (microRNA 92a-1)
- Mir675 (microRNA 675)
- Rsl1d1 (ribosomal L1 domain containing 1)
- Mir125b1 (microRNA 125b-1)
- Mir125b2 (microRNA 125b-2)
- Mir339 (microRNA 339)
- Mir708 (microRNA 708)
- Mir100 (microRNA 100)
- Mir17 (microRNA 17)
- Mir138-2 (microRNA 138-2)
- Mirlet7g (microRNA let-7g)
- Mir29b-3 (microRNA mir-29b-3)
- Rps7 (ribosomal protein S7)
- Rpl41 (ribosomal protein L41)
- Mir322 (microRNA 322)
- Mir24-2 (microRNA 24-2)
- Mir106a (microRNA 106a)
- Mir93 (microRNA 93)
- Mir103a2 (microRNA 103a-2)
- Mir138-1 (microRNA 138-1)
- Mir219-2 (microRNA 219-2)
- Mir224 (microRNA 224)
- Mir19a (microRNA 19a)
- Mir92a2 (microRNA 92a-2)
- Mir451a (microRNA 451a)
- Mir208b (microRNA 208b)
- Mir128-2 (microRNA 128-2)
- Mir323 (microRNA 323)
- Mir155 (microRNA 155)
- Mir20b (microRNA 20b)
- Mir186 (microRNA 186)
- Mir151 (microRNA 151)
- Mir28 (microRNA 28)
- Mir101-2 (microRNA 101-2)
- Mir9-1 (microRNA 9-1)
- Fus (Fus RNA binding protein)
- Mir200c (microRNA 200c)
- Mir33 (microRNA 33)
- Mir665 (microRNA 665)
- Mir3582 (microRNA 3582)
- Zfp385a (zinc finger protein 385A)
- Tial1 (Tia1 cytotoxic granule-associated RNA binding protein-like 1)
- Auh (AU RNA binding methylglutaconyl-CoA hydratase)
- Mir129-1 (microRNA 129-1)
- Mir103a1 (microRNA 103a-1)
- Mir185 (microRNA 185)
- Rbfox1 (RNA binding fox-1 homolog 1)
- Mir23a (microRNA 23a)
- Mir139 (microRNA 139)
- Mir181b2 (microRNA 181b-2)
- Mir133a1 (microRNA 133a-1)
- Ybx3 (Y box binding protein 3)
- Zc3h14 (zinc finger CCCH type containing 14)
- Mir219a1 (microRNA 219a-1)
- Mir193b (microRNA 193b)
- Utp23 (UTP23, small subunit processome component)
- Mir130b (microRNA 130b)
- Mir31 (microRNA 31)
- Mir181a2 (microRNA 181a-2)
- Mir24-1 (microRNA 24-1)
- Mir874 (microRNA 874)
- Mir105 (microRNA 105)
- Mir34a (microRNA 34a)
- Mir361 (microRNA 361)
- Mir133b (microRNA 133b)
- Mir346 (microRNA 346)
- Mir448 (microRNA 448)
- Hnrnpc (heterogeneous nuclear ribonucleoprotein C)

Genes annotated directly: enables, IEA; ISO (14):
- Tia1 (TIA1 cytotoxic granule-associated RNA binding protein)
- Rbpms
- Rnf20 (ring finger protein 20)
- Rc3h1 (ring finger and CCCH-type domains 1)
- Rbm47 (RNA binding motif protein 47)
- Larp1 (La ribonucleoprotein 1, translational regulator)
- Larp4 (La ribonucleoprotein 4)
- Rbm4 (RNA binding motif protein 4)
- Dnd1 (DND microRNA-mediated repression inhibitor 1)
- Arpp21 (cAMP regulated phosphoprotein 21)
- Pcbp4 (poly(rC) binding protein 4)
- Ddx5 (DEAD-box helicase 5)
- Tardbp (TAR DNA binding protein)
- Cct5 (chaperonin containing TCP1 subunit 5)

Genes annotated directly: enables, IBA; ISO (6):
- Rbms3 (RNA binding motif, single stranded interacting protein 3)
- Rbm38 (RNA binding motif protein 38)
- Zar1l (zygote arrest 1-like)
- Pabpc1 (poly(A) binding protein, cytoplasmic 1)
- Fxr1 (FMR1 autosomal homolog 1)
- Rbm24 (RNA binding motif protein 24)

Further genes annotated to more specific terms (16):
- Ago2 (argonaute RISC catalytic component 2)
- Apobec1
- Arid5a (AT-rich interaction domain 5A)
- Cpsf1 (cleavage and polyadenylation specific factor 1)
- Elavl2 (ELAV like RNA binding protein 2)
- Elavl3 (ELAV like RNA binding protein 3)
- Exosc4 (exosome component 4)
- Exosc8 (exosome component 8)
- Exosc9 (exosome component 9)
- Hnrnpa0 (heterogeneous nuclear ribonucleoprotein A0)
- Hnrnpd (heterogeneous nuclear ribonucleoprotein D)
- Ilf3 (interleukin enhancer binding factor 3)
- Mex3d (mex-3 RNA binding family member D)
- Nudt21 (nudix hydrolase 21)
- Zfp36l1 (zinc finger protein 36, C3H type-like 1)
- Zfp36l2 (zinc finger protein 36, C3H type-like 2)

GO term: mRNA 3'-UTR binding
Binding to a 3' untranslated region of an mRNA molecule.
Identifier: GO:0003730
Synonyms: mRNA 3' UTR binding
Parent terms: is a mRNA binding
Child terms with annotated genes: mRNA 3'-UTR AU-rich region binding (31)
